Organism: Homo sapiens
Source: Probes & Drugs

Targets (6):
- BRD2 (bromodomain containing 2): biochemical pActivity 7.89
- BRD4 (bromodomain containing 4): biochemical pActivity 7.3
- CYP2C19 (cytochrome P450 family 2 subfamily C member 19): biochemical pActivity 5.01
- CYP2C9 (cytochrome P450 family 2 subfamily C member 9): biochemical pActivity 5.09
- CYP3A4 (cytochrome P450 family 3 subfamily A member 4): biochemical pActivity 5.58
- KDM1A (lysine demethylase 1A): biochemical pActivity 7.89

Compound: SP2509
